Organism: Homo sapiens
Source: Enrichr library PFOCR Pathways 2023
Set type: genes read from a pathway figure of a published paper
Resource: https://pfocr.wikipathways.org/

Genes (9):
- TP53 (tumor protein p53)
- TOP2A (DNA topoisomerase II alpha)
- ERCC2 (ERCC excision repair 2, TFIIH core complex helicase subunit)
- MSN (moesin)
- NOS3 (nitric oxide synthase 3)
- MSH2 (mutS homolog 2)
- XDH (xanthine dehydrogenase)
- MLH1 (mutL homolog 1)
- NPS (neuropeptide S)

Gene list: PMC6214025 F9
Study: PMC6214025
